Relations of Homo sapiens CAMLG in curated interaction databases, through Pathway Commons

CAMLG interacts with ADIPOQ (IntAct/BioGRID) [PMID 32296183]; AGR2 (IntAct/BioGRID) [PMID 32296183]; ARF6 (BioGRID) [PMID 34079125]; ATG2A (IntAct) [PMID 31412244]; ATP2A1 (BioGRID) [PMID 34079125]; B3GAT1 (BioGRID) [PMID 34079125]; BCAP31 (BioGRID) [PMID 34079125]; CANX (IntAct/BioGRID) [PMID 29568061]; CCDC6 (BioGRID) [PMID 32062451]; CCDC90B (BioGRID) [PMID 32877691]; CDC42 (BioGRID) [PMID 31871319]; CFTR (IntAct) [PMID 36012204]; CKAP4 (BioGRID) [PMID 34079125]; CLEC4E (BioGRID) [PMID 34709727]; CRELD1 (BioGRID) [PMID 33961781]; CXADR (BioGRID) [PMID 34079125]; CYP2C9 (BioGRID) [PMID 34079125]; DERL1 (BioGRID) [PMID 34079125]; DHFR2 (BioGRID) [PMID 34079125]; DNAJC1 (BioGRID) [PMID 33957083]; DNAJC16 (BioGRID) [PMID 33957083]; DNAJC25 (BioGRID) [PMID 33957083]; EGFR (IntAct/BioGRID/HPRD) [PMID 12919676, 24658140, 25402006, 31980649]; ELOVL5 (BioGRID) [PMID 34079125]; EMD (BioGRID) [PMID 34079125].
CAMLG interacts with ERGIC1 (BioGRID) [PMID 34079125]; ERGIC2 (BioGRID) [PMID 34079125]; ETNK1 (IntAct/BioGRID) [PMID 32296183]; EVC2 (IntAct/BioGRID) [PMID 26638075]; F11R (IntAct/BioGRID) [PMID 32296183]; FKBP8 (BioGRID) [PMID 32877691]; FPR2 (IntAct/BioGRID) [PMID 28514442, 33961781]; GET1 (IntAct/BioGRID) [PMID 26186194, 32296183]; GET3 (IntAct/BioGRID) [PMID 28514442, 32296183, 33961781]; GJA1 (BioGRID) [PMID 34079125]; GJD3 (BioGRID) [PMID 34079125]; HRAS (IntAct) [PMID 30194290]; HSD17B11 (BioGRID) [PMID 34079125]; HSD3B7 (BioGRID) [PMID 34079125]; HSP90B1 (BioGRID) [PMID 32296183]; HSPA13 (IntAct) [PMID 35914814]; IER3 (BIND/IntAct) [PMID 15451437]; IFITM1 (BioGRID) [PMID 34709727]; KCNA2 (IntAct/BioGRID) [PMID 25416956, 32296183, 33961781]; KCNE4 (IntAct/BioGRID) [PMID 32296183]; KRAS (IntAct/BioGRID) [PMID 30194290, 34079125]; LAMP1 (BioGRID) [PMID 34079125]; LAMP2 (BioGRID) [PMID 34079125]; LAMP3 (BioGRID) [PMID 34079125]; LAT (IntAct/BioGRID) [PMID 32296183].
CAMLG interacts with LCK (BIND) [PMID 16111633]; LCN2 (IntAct/BioGRID) [PMID 32296183]; LMAN1 (BioGRID) [PMID 34079125]; LMNA (BioGRID) [PMID 32344865, 34079125]; LMNB1 (BioGRID) [PMID 34079125]; LNPK (BioGRID) [PMID 34079125]; LRRC59 (BioGRID) [PMID 32788342, 34079125]; MARCKS (BioGRID) [PMID 34079125]; MYD88 (IntAct) [PMID 20676093]; NLRP12 (IntAct) [PMID 32226298]; NRAS (IntAct) [PMID 30194290]; NUP155 (BioGRID) [PMID 34079125]; OCIAD1 (IntAct/BioGRID) [PMID 32296183]; OTULINL (BioGRID) [PMID 31056421]; PANX1 (BioGRID) [PMID 34079125]; PARD3 (HPRD) [PMID 16243292]; PBXIP1 (IntAct/BioGRID) [PMID 32296183]; PCM1 (BioGRID) [PMID 32062451]; PGRMC1 (IntAct/BioGRID) [PMID 32296183]; PKHD1 (IntAct/HPRD) [PMID 16243292]; PPIB (BioGRID) [PMID 7522304]; PTPN1 (BioGRID) [PMID 32877691]; PXMP2 (BioGRID) [PMID 34079125]; RAB11A (BioGRID) [PMID 34079125]; RAB35 (BioGRID) [PMID 34079125].
CAMLG interacts with RAB3B (BioGRID) [PMID 34079125]; RAB4A (BioGRID) [PMID 34079125]; RAB5A (BioGRID) [PMID 34079125]; RAB5C (BioGRID) [PMID 34079125]; RAB7A (BioGRID) [PMID 34432599]; RAB9A (BioGRID) [PMID 34079125]; REEP5 (BioGRID) [PMID 34079125]; RET (BioGRID) [PMID 32062451]; RHBDD1 (BioGRID) [PMID 31177093]; RHOA (BioGRID) [PMID 31871319]; RHOD (BioGRID) [PMID 31871319]; RHOG (BioGRID) [PMID 31871319]; RHOT2 (BioGRID) [PMID 32877691]; RMDN3 (BioGRID) [PMID 32877691]; RNF122 (BioGRID) [PMID 20553626]; RNF4 (BioGRID) [PMID 29180619]; RNF43 (BioGRID) [PMID 34702444]; RPN1 (IntAct/BioGRID) [PMID 32296183, 34079125]; RPN2 (BioGRID) [PMID 34079125]; SEC61B (BioGRID) [PMID 32788342, 34079125]; SEC62 (BioGRID) [PMID 34079125]; SEC63 (BioGRID) [PMID 33957083]; SIDT2 (BioGRID) [PMID 33961781]; SLC25A46 (BioGRID) [PMID 32877691]; SSR1 (BioGRID) [PMID 34079125].
CAMLG interacts with ST7 (BioGRID) [PMID 29395067]; STIM1 (BioGRID) [PMID 34079125]; STX4 (BioGRID) [PMID 34079125]; STX6 (BioGRID) [PMID 34079125]; STX7 (BioGRID) [PMID 34079125]; SYNE3 (BioGRID) [PMID 34079125]; SYVN1 (BioGRID) [PMID 31056421]; TBC1D15 (IntAct/BioGRID) [PMID 28514442, 33961781]; TCTN2 (IntAct/BioGRID) [PMID 26638075]; TCTN3 (IntAct/BioGRID) [PMID 26638075]; TGOLN2 (BioGRID) [PMID 35696571]; TMEM17 (IntAct/BioGRID) [PMID 26638075]; TMEM216 (IntAct/BioGRID) [PMID 26638075]; TMEM31 (BioGRID) [PMID 32296183]; TMEM67 (IntAct/BioGRID) [PMID 26638075]; TMPO (BioGRID) [PMID 34079125]; TMPRSS11B (BioGRID) [PMID 34709727]; TMT1A (BioGRID) [PMID 34079125]; TMUB1 (BioGRID) [PMID 20582322]; TNFRSF13B (IntAct/BioGRID/HPRD) [PMID 9311921, 10880535, 20676093]; TPST2 (BioGRID) [PMID 33961781]; TRAF5 (IntAct) [PMID 20676093]; TRAF6 (IntAct) [PMID 20676093]; TRIM67 (BioGRID) [PMID 36215168]; TXNDC12 (IntAct/BioGRID) [PMID 32296183].
CAMLG interacts with VAPA (BioGRID) [PMID 34079125, 35271311]; VWC2 (IntAct/BioGRID) [PMID 32296183]; ZRANB1 (BioGRID) [PMID 35944360].
CAMLG is affected by zinc(2+) (IntAct) [PMID 14681455, 17382883, 23041287, 24392163, 32910895].
CAMLG is in a complex with GET1 (IntAct) [PMID 14681455, 17382883, 23041287, 24392163, 32910895]; GET3 (IntAct) [PMID 14681455, 17382883, 23041287, 24392163, 32910895]; LCK (CORUM) [PMID 16111633].